# hsa-miR-3676

Organism: Homo sapiens
Source: Harmonizome dataset TargetScan Predicted Nonconserved microRNA Targets
Set type: microRNA
Association: target gene-microRNA associations predicted using nonconserved miRNA seed sequences
Measurement: association by computational motif search

Genes (95):
PDIA4, WIPI2, CEP15, TACSTD2, RAB6A, CCN3, MEX3D, DYNC1LI2, KCNK1, ZNF280D, ITPR2, MINDY3, CHSY1, FAM114A2, RPTOR, NETO1, ZNF558, CSDE1, DSCC1, BPI, ZNF251, GNPNAT1, IL7, BRI3BP, ATP6V1E1,
DCANP1, ZFYVE1, GDAP1L1, DCP2, QPCT, GPA33, FEZ1, STK11, TMEM14EP, SCCPDH, TAF5L, EPB41L5, GNAZ, PRKD1, ANKDD1A, MAGEB10, MEIS3, MAB21L1, FAM149B1, WWC3, KIAA0930, KAZN, GSTM2, FAM168B, PRMT2,
PGAP2, CALCOCO2, TMEM51, FOXD4, RABGAP1, ADCY1, ZNF202, IL18R1, LIN28B, PI4KB, ZNF540, FOXD4L1, PNPLA4, KBTBD11, ZNF544, TEC, PDP2, SEC14L5, TENM2, FBXO33, GRM5, FOXP1, BORCS8, TAPBP, FOXD4L6,
FOXD4L3, SGMS2, SEMA4B, SLC17A6, FOXD4L5, UFSP2, IGFBP1, LMF2, NDC1, DNAJB9, FOXD4L4, EVI2A, ST20-MTHFS, MKI67, TCTA, CEBPG, MTHFS, PTPN14, TAF4, TLN2

Link: http://www.targetscan.org/cgi-bin/targetscan/vert_70/targetscan.cgi?mirg=hsa-miR-3676
